Organism: Homo sapiens
Source: miEAA, miRTarBase mature

microRNAs (1):
- hsa-miR-26b-5p

microRNA set: ELOA2
